Organism: Mus musculus
Source: Alliance of Genome Resources curated wild-type expression (part 4 of 7)
Aspect: anatomical structure

Genes expressed here, continued:
- Trmt1l: (TS26, knock-in reporter) PMID:17198746; (TS28, knock-in reporter) PMID:17198746; 1 more
- Sox1: (TS22, RNA in situ) PMID:14681479
- Pi4ka: (TS22, RNA in situ) PMID:14681479
- Slc8a1: (TS23, RNA in situ) PMID:21862448; (TS23, RNA in situ) PMID:21267068; 3 more
- Runx1t1: (TS22, RNA in situ) PMID:14681479; (TS27, RNA in situ) PMID:19618476; 1 more
- Slc12a5: (TS27, RNA in situ) PMID:14648690; (TS26, RNA in situ) PMID:14648690; 3 more
- Slitrk2: (TS28, RNA in situ) PMID:16602821; (TS25, RNA in situ) PMID:14550773
- Lmbr1l (limb region 1 like): (TS28, knock-in reporter)
- Dpf2: (TS28, RNA in situ) PMID:16602821; (TS21, RNA in situ) PMID:15618518; 1 more
- Acaca: (TS22, RNA in situ) PMID:14681479
- Pfkl: (TS22, RNA in situ) PMID:17626619; (TS22, RNA in situ) PMID:14681479
- Stat5b (signal transducer and activator of transcription 5B): (TS21, RNA in situ) PMID:15618518
- Btf3: (TS22, RNA in situ) PMID:14681479; (TS21, RNA in situ) PMID:15618518
- Psmb1: (TS28, RNA in situ) PMID:16602821
- Gcm2: (TS28, RNA in situ) PMID:16602821
- H2-T27: (TS28, RT-PCR) PMID:18416856
- Krit1: (TS28, RNA in situ) PMID:16455310; (TS28, RNA in situ) PMID:16602821; 2 more
- Cdh7: (TS26, RNA in situ) PMID:28558017
- Igfbp5: (TS26, RNA in situ) PMID:28558017; (TS28, RNA in situ) PMID:16602821
- Agpat3: (TS22, RNA in situ) PMID:14681479
- Itsn2 (intersectin 2): (TS28, RNA in situ) PMID:16602821
- Or8b39: (TS28, RNA in situ) PMID:16602821
- Tsc2: (TS28, RNA in situ) PMID:16602821
- Nrip1: (TS22, RNA in situ) PMID:14681479; (TS28, RNA in situ) PMID:16602821
- Mdga1: (TS26, RNA in situ) PMID:28558017
- Sort1: (TS28, RNA in situ) PMID:16602821
- Pfdn6: (TS28, knock-in reporter) PMID:24194600
- Ccl7 (C-C motif chemokine ligand 7): (TS28, RNA in situ) PMID:16602821
- Pabpn1: (TS27, RNA in situ) PMID:16033648; (TS28, RNA in situ) PMID:16602821
- Nop10: (TS28, knock-in reporter) PMID:24194600
- Mtpn (myotrophin): (TS22, RNA in situ) PMID:14681479
- Zik1: (TS21, RNA in situ) PMID:15618518; (TS23, RNA in situ) PMID:21267068
- Sdha: (TS22, RNA in situ) PMID:14681479; (TS28, knock-in reporter) PMID:24194600
- Gpr19: (TS28, knock-in reporter)
- Tgm3 (transglutaminase 3, E polypeptide): (TS22, RNA in situ) PMID:14681479
- Serpinb6a: (TS28, RNA in situ) PMID:9875564
- C030029H13Rik: (TS28, RNA in situ) PMID:16901643
- Fgf13: (TS28, RNA in situ) PMID:10644718; (TS22, RNA in situ) PMID:14681479
- Tmod3 (tropomodulin 3): (TS22, RNA in situ) PMID:14681479
- Dclk1: (TS21, immunohistochemistry) PMID:18231966; (TS28, RNA in situ) PMID:16602821
- Ppt1: (TS22, RNA in situ) PMID:14681479
- AB041806: (TS28, RNA in situ) PMID:16602821
- Rad1: (TS28, knock-in reporter) PMID:24194600
- Hmox1: (TS22, RNA in situ) PMID:14681479
- Ppp1r26: (TS28, knock-in reporter) PMID:24194600
- Ryr3: (TS28, RNA in situ) PMID:10788707; (TS27, RNA in situ) PMID:10788707
- Pfkm: (TS22, RNA in situ) PMID:14681479
- Nr2c2: (TS28, RNA in situ) PMID:9006963; (TS21, RNA in situ) PMID:15618518
- Lrrc4: (TS28, RNA in situ) PMID:16602821
- Cfh: (TS28, RNA in situ) PMID:16602821
- Zfp704: (TS28, RNA in situ) PMID:16602821
- Arl4c: (TS28, RNA in situ) PMID:16602821
- Pigh: (TS28, knock-in reporter) PMID:24194600
- Satb1: (TS28, knock-in reporter) PMID:24194600; (TS22, RNA in situ) PMID:14681479; 1 more
- Spag5: (TS22, RNA in situ) PMID:14681479
- Acad9: (TS22, RNA in situ) PMID:14681479
- Lmo4: (TS21, RNA in situ) PMID:15618518; (TS27, RNA in situ) PMID:15618518
- Dnmt3a: (TS28, RNA in situ) PMID:16602821
- Eno2: (TS22, RNA in situ) PMID:14681479; (TS28, RNA in situ) PMID:16602821
- Akr1b1: (TS22, RNA in situ) PMID:14681479
- Esrra: (TS28, knock-in reporter); (TS28, knock-in reporter) PMID:24194600; 2 more
- Pcyt1b: (TS22, RNA in situ) PMID:14681479; (TS28, RNA in situ) PMID:16602821; 2 more
- Cntfr: (TS28, RNA in situ) PMID:16602821
- Mapk6: (TS22, RNA in situ) PMID:14681479
- Ass1: (TS22, RNA in situ) PMID:14681479
- Dcaf10: (TS28, knock-in reporter) PMID:24194600
- Casp6: (TS28, RNA in situ) PMID:16602821
- Rhoj: (TS28, RNA in situ) PMID:16602821
- Dock7: (TS28, RNA in situ) PMID:16602821
- Gpank1: (TS27, RNA in situ) PMID:16033648
- Abcd3: (TS22, RNA in situ) PMID:14681479
- Olig1 (oligodendrocyte transcription factor 1): (TS22, RNA in situ) PMID:10719889; (TS21, RNA in situ) PMID:15618518; 2 more
- Galnt18: (TS22, RNA in situ) PMID:14681479
- Gadd45g (growth arrest and DNA-damage-inducible 45 gamma): (TS22, RNA in situ) PMID:14681479
- H2-K1: (TS28, RT-PCR) PMID:18416856
- Il1a: (TS28, knock-in reporter) PMID:24194600
- Urod: (TS22, RNA in situ) PMID:14681479
- Stx16: (TS28, knock-in reporter) PMID:24194600
- Asf1a: (TS28, knock-in reporter) PMID:24194600
- Sema4g: (TS22, RNA in situ) PMID:10495281
- Olig3: (TS23, RNA in situ) PMID:21267068; (TS21, RNA in situ) PMID:15618518; 1 more
- Atp8a1: (TS28, RNA in situ) PMID:11015572; (TS22, RNA in situ) PMID:14681479; 1 more
- Rad54b: (TS22, RNA in situ) PMID:14681479
- Defb11: (TS28, RNA in situ) PMID:16602821
- Slc6a1 (solute carrier family 6 (neurotransmitter transporter, GABA), member 1): (TS22, RNA in situ) PMID:14681479; (TS22, RNA in situ) PMID:17953485; 1 more
- Tmem14a: (TS28, knock-in reporter) PMID:24194600
- Pou3f3: (TS24, immunohistochemistry) PMID:8543156; (TS27, RNA in situ) PMID:15618518; 2 more
- Msto1: (TS22, RNA in situ) PMID:14681479
- Rundc1: (TS28, RNA in situ) PMID:16602821
- Bub1b: (TS22, RNA in situ) PMID:14681479
- Gpr3: (TS28, knock-in reporter)
- Grk2: (TS28, RNA in situ) PMID:16602821
- Cpt1a: (TS22, RNA in situ) PMID:14681479
- Irx4: (TS21, RNA in situ) PMID:15618518
- Grin1 (glutamate receptor, ionotropic, NMDA1 (zeta 1)): (TS28, RNA in situ) PMID:16602821; (TS22, RNA in situ) PMID:17953485; 1 more
- Lamc3: (TS28, RNA in situ) PMID:16602821
- Exosc6: (TS28, RNA in situ) PMID:16602821
- Zfp553: (TS21, RNA in situ) PMID:15618518
- Me1: (TS22, RNA in situ) PMID:14681479
- Dtx1: (TS22, RNA in situ) PMID:14681479; (TS22, RNA in situ) PMID:17953485
- Camk2n1: (TS28, RNA in situ) PMID:20693275; (TS21, RNA in situ) PMID:20693275; 1 more
- Pdxdc1: (TS28, RNA in situ) PMID:16602821
- Glce: (TS22, RNA in situ) PMID:14681479; (TS28, RNA in situ) PMID:16602821
- Drd3: (TS28, RNA in situ) PMID:16602821
- Atp1a1: (TS22, RNA in situ) PMID:14681479
- Acadm: (TS28, RNA in situ) PMID:16602821; (TS22, RNA in situ) PMID:14681479
- Plxna2: (TS26, RNA in situ) PMID:28558017
- Irx6: (TS27, RNA in situ) PMID:15618518; (TS21, RNA in situ) PMID:15618518
- Gstp1: (TS22, RNA in situ) PMID:14681479; (TS28, RNA in situ) PMID:16602821
- Klhl5 (kelch-like 5): (TS21, RNA in situ) PMID:15618518
- Farp1: (TS28, RNA in situ) PMID:16602821
- Bbs2: (TS28, RNA in situ) PMID:16602821
- Leng8: (TS28, RNA in situ) PMID:16602821
- Aars1 (alanyl-tRNA synthetase 1): (TS22, RNA in situ) PMID:14681479
- Tmem132a (transmembrane protein 132A): (TS22, RNA in situ) PMID:35690356
- Btbd8 (BTB domain containing 8): (TS28, RNA in situ) PMID:16602821
- Cntn1: (TS22, RNA in situ) PMID:14681479
- Shisa9: (TS26, RNA in situ) PMID:20185686; (TS28, RNA in situ) PMID:20185686
- Sfpq: (TS27, RNA in situ) PMID:16033648
- Fzd2: (TS23, RNA in situ) PMID:21267068; (TS22, RNA in situ) PMID:14681479; 2 more
- Snx30: (TS22, RNA in situ) PMID:14681479
- Ankk1: (TS28, western) PMID:19853839
- Acp2: (TS28, RNA in situ) PMID:16602821; (TS28, RNA in situ) PMID:1506664
- Hs6st2: (TS20, RNA in situ) PMID:28219675; (TS22, RNA in situ) PMID:14681479; 1 more
- Arpc5l: (TS28, knock-in reporter) PMID:24194600
- Sec23a: (TS28, RNA in situ) PMID:16602821
- Atm: (TS22, RNA in situ) PMID:14681479; (TS21, RNA in situ) PMID:9697112; 2 more
- Foxb1 (forkhead box B1): (TS22, RNA in situ) PMID:14681479; (TS22, RNA in situ) PMID:9118797; 3 more
- Sdcbp: (TS28, RNA in situ) PMID:16602821
- Vhl: (TS24, RNA in situ) PMID:8521303
- Cmklr2: (TS28, RT-PCR) PMID:24589776
- Lrrtm1: (TS28, RNA in situ) PMID:12676565; (TS28, RNA in situ) PMID:16602821
- Ryk: (TS22, RNA in situ) PMID:14681479
- C1ql2: (TS28, RT-PCR) PMID:20525073
- Gata1: (TS22, RNA in situ) PMID:14681479
- Srsf9: (TS27, RNA in situ) PMID:16033648
- Ankhd1: (TS27, RNA in situ) PMID:16033648
- Srek1ip1 (splicing regulatory glutamine/lysine-rich protein 1interacting protein 1): (TS27, RNA in situ) PMID:16033648
- Limd2: (TS28, RNA in situ) PMID:16602821
- Eif3b: (TS27, RNA in situ) PMID:16033648
- Dgat2: (TS22, RNA in situ) PMID:14681479
- Clybl: (TS22, RNA in situ) PMID:14681479
- Gnai2: (TS22, RNA in situ) PMID:14681479
- Cx3cl1: (TS28, RNA in situ) PMID:16602821
- Lamc1: (TS28, RNA in situ) PMID:16602821; (TS22, RNA in situ) PMID:14681479
- Fstl5: (TS28, RNA in situ) PMID:16602821
- Pign: (TS28, RNA in situ) PMID:16602821
- Epb41: (TS28, RNA in situ) PMID:16602821
- Ska2: (TS28, knock-in reporter) PMID:24194600
- Spin1 (spindlin 1): (TS28, knock-in reporter) PMID:24194600
- Adam11: (TS28, RNA in situ) PMID:16602821
- Ewsr1: (TS27, RNA in situ) PMID:16033648
- Kcnh7: (TS28, RNA in situ) PMID:14643686
- Htr2c: (TS28, RNA in situ) PMID:16602821
- Srd5a3: (TS28, knock-in reporter) PMID:24194600
- Cdk17: (TS28, RNA in situ) PMID:16602821
- Atf4: (TS21, RNA in situ) PMID:15618518
- Mast3: (TS28, knock-in reporter) PMID:24194600
- Khk: (TS28, RNA in situ) PMID:16602821
- Smpd1: (TS22, RNA in situ) PMID:14681479
- Jmjd6: (TS28, RNA in situ) PMID:16602821
- Snhg1: (TS28, RNA in situ) PMID:16602821
- P4ha3: (TS22, RNA in situ) PMID:14681479
- Slc18a2: (TS23, RNA in situ) PMID:21267068; (TS20, RNA in situ) PMID:28219675; 1 more
- Twist1: (TS28, RNA in situ) PMID:16602821
- Oip5os1: (TS28, RT-PCR) PMID:29887379
- Unc5d: (TS28, RNA in situ) PMID:23457482
- Grin2b: (TS28, western) PMID:21576927; (TS28, RNA in situ) PMID:16602821
- Mapk8ip3: (TS28, immunohistochemistry) PMID:11274738; (TS28, RNA in situ) PMID:11274738; 1 more
- Plce1: (TS22, immunohistochemistry) PMID:12752375; (TS22, RNA in situ) PMID:14681479
- Klf16 (Kruppel-like transcription factor 16): (TS22, RNA in situ) PMID:11744383
- Gemin2: (TS28, RNA in situ) PMID:16602821
- Bbx: (TS21, RNA in situ) PMID:15618518
- Slc7a3: (TS28, RNA in situ) PMID:9334265
- Tlx1: (TS21, RNA in situ) PMID:15618518
- Slc6a17: (TS23, RNA in situ) PMID:21267068
- Lrrtm2: (TS28, RNA in situ) PMID:12676565
- Tnfsf10: (TS28, RNA in situ) PMID:16602821
- Ascc1: (TS27, RNA in situ) PMID:16033648
- Dnajc16: (TS28, knock-in reporter) PMID:24194600; (TS22, RNA in situ) PMID:14681479
- Sts: (TS26, RNA in situ) PMID:9348204; (TS24, RNA in situ) PMID:9348204; 1 more
- Slc13a3: (TS28, RNA in situ) PMID:16602821
- Hipk2: (TS22, RNA in situ) PMID:14681479
- Mrps25: (TS28, knock-in reporter) PMID:24194600
- Pdzk1ip1 (PDZK1 interacting protein 1): (TS28, RNA in situ) PMID:16602821
- Mapk8: (TS23, RNA in situ) PMID:21267068
- Gm16701: (TS21, RNA in situ) PMID:33760820; (TS23, RNA in situ) PMID:33760820
- Rgp1: (TS28, knock-in reporter) PMID:24194600
- Cntn6: (TS26, RNA in situ) PMID:28558017
- Chrna7: (TS28, RNA in situ) PMID:16602821
- Tymp: (TS28, RNA in situ) PMID:16602821
- Gphn: (TS28, immunohistochemistry) PMID:9882498; (TS28, RNA in situ) PMID:16602821
- Csnk2a1 (casein kinase 2, alpha 1 polypeptide): (TS28, RNA in situ) PMID:16602821; (TS22, RNA in situ) PMID:14681479; 1 more
- Rec8: (TS22, RNA in situ) PMID:14681479
- Sars1: (TS28, knock-in reporter) PMID:24194600
- Rgs12: (TS21, immunohistochemistry) PMID:16145674
- Igf2: (TS22, RNA in situ) PMID:14681479
- Lama3: (TS21, RNA in situ) PMID:7665604
- Nrsn2: (TS28, western) PMID:16527258
- Bco1: (TS22, RNA in situ) PMID:14681479
- Med13: (TS27, RT-PCR) PMID:41663567
- Tcf20: (TS21, RNA in situ) PMID:15618518
- Foxp4: (TS28, RNA in situ) PMID:16602821; (TS21, RNA in situ) PMID:15618518
- Drgx: (TS21, RNA in situ) PMID:15618518; (TS27, RNA in situ) PMID:15618518
- H2-T11-ps: (TS28, RT-PCR) PMID:18416856
- Sh3tc2: (TS28, knock-in reporter) PMID:24194600
- Rogdi: (TS28, RNA in situ) PMID:16602821
- Ntsr1: (TS28, RNA in situ) PMID:16602821
- Galnt17: (TS22, RNA in situ) PMID:14681479; (TS28, RNA in situ) PMID:7808217
- Fgf5: (TS22, RNA in situ) PMID:14681479
- Apobec3: (TS22, RNA in situ) PMID:14681479
- Os9: (TS22, RNA in situ) PMID:14681479
- Axl: (TS28, knock-in reporter); (TS28, RNA in situ) PMID:16602821
- Cdkn1b: (TS28, RNA in situ) PMID:16602821
- Apba2: (TS22, RNA in situ) PMID:14681479
- Apod: (TS28, RNA in situ) PMID:16602821
- Gabra6: (TS28, RNA in situ) PMID:16602821
- Nr6a1: (TS28, knock-in reporter) PMID:19164181; (TS21, RNA in situ) PMID:15618518
- Pls3: (TS23, RNA in situ) PMID:21862448
- Nenf: (TS28, RNA in situ) PMID:15605373
- Brd7: (TS21, RNA in situ) PMID:15618518; (TS28, RNA in situ) PMID:16602821
- Neurl1b: (TS28, RT-PCR) PMID:19723503; (TS27, RNA in situ) PMID:19723503; 1 more
- Fstl1: (TS22, RNA in situ) PMID:19595790
- Rbm8a (RNA binding motif protein 8a): (TS27, RNA in situ) PMID:16033648
- Luc7l3: (TS28, RNA in situ) PMID:16602821
- Arfgef3: (TS28, RNA in situ) PMID:16602821
- Tm7sf3: (TS22, RNA in situ) PMID:14681479
- Gpatch4: (TS27, RNA in situ) PMID:16033648
- Klk8: (TS28, RNA in situ) PMID:16602821
- Efna3: (TS22, RNA in situ) PMID:14681479; (TS28, RNA in situ) PMID:16602821
- Unc5cl: (TS28, RNA in situ) PMID:16602821
- Dap3: (TS28, RNA in situ) PMID:16602821
- Arnt: (TS23, RNA in situ) PMID:12502753; (TS25, RNA in situ) PMID:12502753; 2 more
- Mapk1: (TS22, RNA in situ) PMID:14681479
- Pold2: (TS28, knock-in reporter) PMID:24194600
- Acin1: (TS27, RNA in situ) PMID:16033648
- Capn5: (TS28, knock-in reporter)
- Cpeb1: (TS27, RNA in situ) PMID:16033648
- Dnmt3l: (TS22, RNA in situ) PMID:14681479
- Ccl4 (C-C motif chemokine ligand 4): (TS28, RNA in situ) PMID:16602821
- Nfatc4: (TS21, RNA in situ) PMID:15618518
- Ttc3: (TS22, RNA in situ) PMID:14681479
- Csn3: (TS28, RNA in situ) PMID:16602821
- Armcx6: (TS28, RNA in situ) PMID:22569362
- Stx2: (TS28, knock-in reporter) PMID:24194600
- Nt5c3: (TS22, RNA in situ) PMID:14681479
- Sf1 (splicing factor 1): (TS28, RNA in situ) PMID:16602821; (TS21, RNA in situ) PMID:15618518; 1 more
- Egr1: (TS28, RNA in situ) PMID:16602821
- Supt7l (SPT7-like, STAGA complex gamma subunit): (TS27, RNA in situ) PMID:16033648
- Csnk1g3: (TS28, RNA in situ) PMID:16602821
- Bnip3l: (TS22, RNA in situ) PMID:14681479; (TS28, RNA in situ) PMID:16602821
- Paxbp1: (TS22, RNA in situ) PMID:14681479
- Nckipsd: (TS28, RNA in situ) PMID:16602821
- Cdo1: (TS22, RNA in situ) PMID:14681479
- Scg5: (TS28, RNA in situ) PMID:7824189
- Chst1: (TS20, RNA in situ) PMID:28219675; (TS22, RNA in situ) PMID:14681479; 1 more
- Msmo1: (TS22, RNA in situ) PMID:14681479; (TS28, RNA in situ) PMID:16602821
- Diras1 (DIRAS family, GTP-binding RAS-like 1): (TS28, RNA in situ) PMID:16602821
- Aldh1a3: (TS22, RNA in situ) PMID:14681479
- Plxnb1: (TS22, RNA in situ) PMID:14681479; (TS26, RNA in situ) PMID:28558017
- H2-T23: (TS28, RT-PCR) PMID:18416856
- Arhgef7 (Rho guanine nucleotide exchange factor): (TS24, RNA in situ) PMID:12799088; (TS28, RNA in situ) PMID:16602821
- Med14: (TS22, RNA in situ) PMID:14681479
- U2af1: (TS27, RNA in situ) PMID:16033648
- Pde4b: (TS22, RNA in situ) PMID:14681479
- Chrnb4: (TS28, RNA in situ) PMID:16602821; (TS22, RNA in situ) PMID:14681479; 1 more
- Frrs1l: (TS28, knock-in reporter) PMID:27236917
- U2surp: (TS27, RNA in situ) PMID:16033648
- Pgam1: (TS22, RNA in situ) PMID:14681479
- Llgl1: (TS22, RNA in situ) PMID:14681479; (TS21, RNA in situ) PMID:15618518
- S1pr1: (TS20, RNA in situ) PMID:18924241; (TS28, RNA in situ) PMID:16602821
- Lztr1: (TS28, RNA in situ) PMID:34222248; (TS22, RNA in situ) PMID:14681479
- L3mbtl1: (TS21, RNA in situ) PMID:15618518
- Bcl10: (TS28, RNA in situ) PMID:16602821
- Dusp9 (dual specificity phosphatase 9): (TS22, RNA in situ) PMID:14681479
- Prodh2 (proline dehydrogenase (oxidase) 2): (TS22, RNA in situ) PMID:14681479
- Vgf (VGF nerve growth factor inducible): (TS26, RNA in situ) PMID:28558017
- Peg3: (TS27, RNA in situ) PMID:15618518; (TS27, RNA in situ) PMID:8563758; 1 more
- Metrnl: (TS28, RNA in situ) PMID:16602821
- Zcchc17: (TS27, RNA in situ) PMID:16033648
- Btrc: (TS23, RNA in situ) PMID:21267068
- Eomes: (TS28, RNA in situ) PMID:16602821; (TS22, RNA in situ) PMID:17953485; 1 more
- Dgkq: (TS28, RNA in situ) PMID:16602821
- Hcrt (hypocretin): (TS28, RNA in situ) PMID:16602821
- Slc46a3 (solute carrier family 46, member 3): (TS28, knock-in reporter) PMID:24194600
- Ppil4: (TS27, RNA in situ) PMID:16033648
- Wdr45: (TS28, western) PMID:34799629
- Dmbt1: (TS28, RNA in situ) PMID:16602821
- Cldn1: (TS28, RNA in situ) PMID:16602821
- Slc38a10: (TS22, RNA in situ) PMID:14681479
- Phkg2: (TS28, knock-in reporter) PMID:24194600
- Slc1a2: (TS25, RNA in situ) PMID:8601800; (TS26, RNA in situ) PMID:8601800; 3 more
- Celf4: (TS27, RNA in situ) PMID:16033648
- Aspa: (TS28, RNA in situ) PMID:16602821
- Plk3: (TS28, RNA in situ) PMID:16602821
- Mcm7: (TS22, RNA in situ) PMID:14681479
- Nr2f6: (TS28, RNA in situ) PMID:16602821; (TS21, RNA in situ) PMID:15618518
- Nme1: (TS22, RNA in situ) PMID:14681479; (TS26, RNA in situ) PMID:10452942
- Rgs5: (TS28, knock-in reporter)
- Omp: (TS28, RNA in situ) PMID:16602821
- Rack1: (TS21, RNA in situ) PMID:16414032; (TS21, immunohistochemistry) PMID:16414032
- Elmo1: (TS25, RNA in situ) PMID:31521773; (TS27, RNA in situ) PMID:16443196; 3 more
- Cflar: (TS28, RNA in situ) PMID:16602821
- Chrnb2: (TS22, RNA in situ) PMID:14681479; (TS28, RNA in situ) PMID:16602821
- Mc3r: (TS28, RNA in situ) PMID:16602821
- Foxd1: (TS21, RNA in situ) PMID:7815060; (TS20, RNA in situ) PMID:20436479; 4 more
- Dnajc14: (TS28, knock-in reporter) PMID:24194600
- Prkcb: (TS28, RNA in situ) PMID:16602821
- Alcam: (TS26, RNA in situ) PMID:28558017
- Epha8: (TS23, RNA in situ) PMID:21267068; (TS23, RNA in situ) PMID:21192082; 3 more
- Igfbpl1: (TS20, RNA in situ) PMID:17175204; (TS22, RNA in situ) PMID:17953485; 3 more
- Dlx2: (TS21, immunohistochemistry) PMID:14769946; (TS27, RNA in situ) PMID:15618518; 10 more
- Wwox: (TS24, immunohistochemistry) PMID:15026124; (TS27, immunohistochemistry) PMID:15026124; 3 more
- Rpn1: (TS22, RNA in situ) PMID:14681479
- Trpv6: (TS28, RNA in situ) PMID:16602821
- Plcz1: (TS22, RNA in situ) PMID:14681479
- Slc1a5: (TS22, RNA in situ) PMID:14681479
- Ptp4a1: (TS21, RNA in situ) PMID:10194868; (TS22, RNA in situ) PMID:10194868; 1 more
- Hsd11b1: (TS22, RNA in situ) PMID:14681479
- Serf1 (small EDRK-rich factor 1): (TS28, RNA in situ) PMID:16602821
- Xpnpep3: (TS28, knock-in reporter) PMID:24194600
- Hnrnpll: (TS27, RNA in situ) PMID:16033648
- Zcchc18: (TS27, RNA in situ) PMID:16033648
- Kitl (kit ligand): (TS28, RNA in situ) PMID:1811937; (TS23, RNA in situ) PMID:1714375; 4 more
- Map2k4: (TS22, RNA in situ) PMID:14681479
- Suclg1: (TS22, RNA in situ) PMID:14681479
- Pla2r1: (TS28, RNA in situ) PMID:16602821
- Msx2: (TS21, RNA in situ) PMID:15618518
- Ranbp1 (RAN binding protein 1): (TS28, RT-PCR) PMID:14614146; (TS28, immunohistochemistry) PMID:14614146
- Ina (internexin neuronal intermediate filament protein, alpha): (TS28, RNA in situ) PMID:7720210
- E2f8: (TS28, RNA in situ) PMID:16602821
- Eps8: (TS28, RNA in situ) PMID:16602821
- Rnf2: (TS21, RNA in situ) PMID:16786585; (TS21, RNA in situ) PMID:15618518
- Gpt: (TS22, RNA in situ) PMID:14681479
- Adgra1: (TS28, knock-in reporter) PMID:24194600
- Chst3: (TS28, knock-in reporter)
- Spi1: (TS22, RNA in situ) PMID:14681479
- Mir7-1: (TS28, RT-PCR) PMID:30578296; (TS28, northern) PMID:29887379
- Ikzf4: (TS28, RNA in situ) PMID:16602821
- Fer: (TS28, RNA in situ) PMID:16602821
- Opcml: (TS28, RNA in situ) PMID:34599206; (TS27, RNA in situ) PMID:34599206; 1 more
- Nrn1: (TS26, RNA in situ) PMID:28558017; (TS28, RT-PCR) PMID:18265009
- Slc14a1: (TS22, RNA in situ) PMID:14681479; (TS23, RNA in situ) PMID:21267068
- Mrps17: (TS21, RNA in situ) PMID:15618518; (TS27, RNA in situ) PMID:15618518
- Atp5if1: (TS28, RNA in situ) PMID:16602821
- Slc35b4: (TS22, RNA in situ) PMID:14681479
- Abca2: (TS28, RT-PCR) PMID:22860215; (TS26, RT-PCR) PMID:22860215
- Prkd2: (TS22, RNA in situ) PMID:16377259
- Cbr1: (TS22, RNA in situ) PMID:14681479
- Spp1: (TS28, knock-in reporter) PMID:24194600
- Galnt9: (TS22, RNA in situ) PMID:14681479
- Htr1f: (TS28, knock-in reporter); (TS28, knock-in reporter) PMID:24194600; 1 more
- Arid3b: (TS27, RNA in situ) PMID:15618518
- Nr1d2: (TS22, RNA in situ) PMID:14681479
- Enpp5: (TS28, RNA in situ) PMID:16602821; (TS28, knock-in reporter) PMID:24194600
- Ncam2: (TS22, RNA in situ) PMID:14681479
- Fbxw2: (TS28, RNA in situ) PMID:16602821
- Hivep2: (TS28, RNA in situ) PMID:14624490
- Plcd3: (TS22, RNA in situ) PMID:14681479
- Dip2b: (TS28, RNA in situ) PMID:16602821
- Klf7: (TS27, RNA in situ) PMID:15618518; (TS21, RNA in situ) PMID:15618518
- Aff3: (TS21, RNA in situ) PMID:12079280; (TS28, RNA in situ) PMID:16602821; 2 more
- Mir135a-2: (TS28, RT-PCR) PMID:30578296; (TS27, RNA in situ) PMID:30578296
- Cntn2: (TS24, immunohistochemistry) PMID:8089271; (TS23, RNA in situ) PMID:21267068; 3 more
- Calb1: (TS20, immunohistochemistry) PMID:26183901; (TS22, RNA in situ) PMID:17953485; 2 more
- Tut1: (TS27, RNA in situ) PMID:16033648
- Peg10: (TS27, RNA in situ) PMID:16033648
- Dusp10: (TS22, RNA in situ) PMID:14681479
- Mir137: (TS20, RNA in situ) PMID:30578296
- Gsk3b: (TS28, knock-in reporter); (TS23, RNA in situ) PMID:21267068; 1 more
- Fdxacb1: (TS28, knock-in reporter) PMID:24194600
- En2: (TS21, RNA in situ) PMID:15618518; (TS27, RNA in situ) PMID:15618518; 1 more
- Gas1: (TS22, RNA in situ) PMID:14681479; (TS28, RNA in situ) PMID:16602821
- Cnr2: (TS28, RNA in situ) PMID:16602821
- Kdr: (TS22, RNA in situ) PMID:9510027
- Nanos1: (TS28, RNA in situ) PMID:16602821
- Hepacam: (TS22, RNA in situ) PMID:14681479; (TS22, RNA in situ) PMID:17953485
- Hhex: (TS28, RNA in situ) PMID:16602821
- Aco2: (TS22, RNA in situ) PMID:14681479; (TS28, RNA in situ) PMID:16602821
- Trpv3: (TS28, RNA in situ) PMID:16602821
- Snd1: (TS27, RNA in situ) PMID:16033648
- Pax3: (TS21, RNA in situ) PMID:15618518; (TS27, RNA in situ) PMID:15618518
- Rnf20: (TS21, RNA in situ) PMID:15618518
- Lrp12: (TS28, RNA in situ) PMID:16602821
- Tmem33: (TS28, RNA in situ) PMID:16602821
- Celsr2: (TS28, knock-in reporter)
- Galnt5: (TS28, RNA in situ) PMID:16602821
- Pcdh10: (TS26, RNA in situ) PMID:28558017
- Abhd4 (abhydrolase domain containing 4): (TS28, RNA in situ) PMID:16602821
- Phactr4: (TS28, RNA in situ) PMID:16602821
- Grm3: (TS28, knock-in reporter); (TS22, RNA in situ) PMID:17953485; 2 more
- Klf10: (TS28, RNA in situ) PMID:16602821
- Kif1a: (TS28, western) PMID:9115736
- Pbx1: (TS27, RNA in situ) PMID:15618518; (TS21, RNA in situ) PMID:15618518
- Hoxd1: (TS21, immunohistochemistry) PMID:11209945
- Crnde: (TS28, knock-in reporter) PMID:26034286
- Rspo3: (TS23, RNA in situ) PMID:21267068
- Prpf6: (TS27, RNA in situ) PMID:16033648; (TS28, knock-in reporter) PMID:24194600
- Hspa5: (TS28, knock-in reporter) PMID:24194600
- Hoxb6: (TS27, RNA in situ) PMID:15618518
- Dhx58: (TS28, RNA in situ) PMID:16602821
- Atp6v1d: (TS22, RNA in situ) PMID:14681479
- Eif5: (TS21, RNA in situ) PMID:15618518
- Rbpms: (TS27, RNA in situ) PMID:16033648
- Dhh: (TS28, RNA in situ) PMID:16602821
- Wnk2: (TS22, RNA in situ) PMID:21733846
- Homer2: (TS22, RNA in situ) PMID:32070057; (TS22, immunohistochemistry) PMID:32070057
- Pak5: (TS28, RT-PCR) PMID:30578296
- Cul5: (TS28, knock-in reporter) PMID:30269386
- Grp: (TS22, RNA in situ) PMID:14681479
- Sipa1l1: (TS28, knock-in reporter) PMID:24194600
- Myo7a: (TS28, RNA in situ) PMID:16602821
- Ryr1 (ryanodine receptor 1, skeletal muscle): (TS28, RNA in situ) PMID:10788707
- Egr4: (TS21, RNA in situ) PMID:15618518; (TS27, RNA in situ) PMID:15618518
- Ghitm: (TS22, RNA in situ) PMID:14681479
- Mapkbp1: (TS22, RNA in situ) PMID:14681479; (TS28, RNA in situ) PMID:16602821
- Rbm41: (TS27, RNA in situ) PMID:16033648
- Gabrr3: (TS28, RNA in situ) PMID:16602821
- Cxcr4: (TS28, RNA in situ) PMID:16602821; (TS22, RNA in situ) PMID:10479460; 1 more
- Ptpn5: (TS28, RNA in situ) PMID:16602821; (TS28, knock-in reporter) PMID:24194600
- Appl2 (adaptor protein, phosphotyrosine interaction, PH domain and leucine zipper containing 2): (TS23, RNA in situ) PMID:21267068
- Prune1 (prune exopolyphosphatase): (TS28, RNA in situ) PMID:16602821; (TS27, RNA in situ) PMID:17033939
- Kif15: (TS22, RNA in situ) PMID:14681479
- Gjd2: (TS21, RNA in situ) PMID:11117498; (TS20, RNA in situ) PMID:11117498
- Gcsh: (TS22, RNA in situ) PMID:14681479
- Nt5m: (TS22, RNA in situ) PMID:14681479
- Zfp385a: (TS28, RNA in situ) PMID:16602821
- Mir3099: (TS28, RT-PCR) PMID:21466694
- Rsph1: (TS22, RNA in situ) PMID:14681479
- Brd4: (TS27, RNA in situ) PMID:15618518; (TS21, RNA in situ) PMID:15618518
- Srsf5: (TS27, RNA in situ) PMID:16033648
- Fam89b: (TS28, RNA in situ) PMID:10512749
- Ttc28: (TS28, RNA in situ) PMID:16602821
- Fdps: (TS22, RNA in situ) PMID:14681479
- Ppih: (TS28, RNA in situ) PMID:16602821
- Zfp689: (TS28, knock-in reporter) PMID:24194600
- Memo1: (TS22, RNA in situ) PMID:14681479
- Peg12: (TS23, RNA in situ) PMID:21267068
- Sox5 (SRY (sex determining region Y)-box 5): (TS22, RNA in situ) PMID:14681479; (TS21, RNA in situ) PMID:15618518; 1 more
- Parp2: (TS28, RNA in situ) PMID:16602821
- Rcan2: (TS28, immunohistochemistry) PMID:21862448; (TS28, RNA in situ) PMID:16602821
- Meis1: (TS27, RNA in situ) PMID:15618518; (TS21, RNA in situ) PMID:15618518; 1 more
- Dppa1: (TS28, RNA in situ) PMID:16602821
- Atp5mf: (TS28, RNA in situ) PMID:16602821
- Anp32a: (TS22, RNA in situ) PMID:14681479
- Cbln3: (TS28, RNA in situ) PMID:16602821
- Gtf2i: (TS21, RNA in situ) PMID:15618518
- Chgb: (TS28, RNA in situ) PMID:16602821
- Grin3b: (TS28, RNA in situ) PMID:16602821
- Lss: (TS22, RNA in situ) PMID:14681479
- Cpxm1 (carboxypeptidase X, M14 family member 1): (TS22, RNA in situ) PMID:14681479
- Foxn4: (TS28, RNA in situ) PMID:16602821
- Pou5f2: (TS21, RNA in situ) PMID:15618518
- Ca10: (TS22, RNA in situ) PMID:14681479
- Mageh1: (TS22, RNA in situ) PMID:14681479
- Arhgap33: (TS28, RNA in situ) PMID:16777849
- Gli1: (TS28, RNA in situ) PMID:16602821
- Tcea1 (transcription elongation factor A (SII) 1): (TS27, RNA in situ) PMID:15618518
- Foxa2: (TS28, RNA in situ) PMID:16602821; (TS21, RNA in situ) PMID:15618518; 3 more
- Gabrb1: (TS22, RNA in situ) PMID:14681479; (TS22, RNA in situ) PMID:17953485
- Wnt9a: (TS22, RNA in situ) PMID:14681479; (TS23, RNA in situ) PMID:21267068
- Slitrk4: (TS25, RNA in situ) PMID:14550773
- Erc2: (TS28, RNA in situ) PMID:16602821
- Vangl1: (TS25, RNA in situ) PMID:16487141
- Erdr1y: (TS28, RNA in situ) PMID:16602821
- Cyp4f13: (TS22, RNA in situ) PMID:14681479
- Slc2a3: (TS28, RNA in situ) PMID:16602821; (TS23, RNA in situ) PMID:21267068
- Sesn2: (TS28, RNA in situ) PMID:16602821
- Tgtp1: (TS22, RNA in situ) PMID:14681479
- Dcc: (TS28, RNA in situ) PMID:16602821; (TS21, RNA in situ) PMID:9441666
- Asl: (TS22, RNA in situ) PMID:14681479
- Pla2g4c: (TS28, RNA in situ) PMID:16602821
- Ca12: (TS28, RNA in situ) PMID:16602821
- Pip4k2a: (TS28, RNA in situ) PMID:15018809
- Cdk1 (cyclin dependent kinase 1): (TS22, RNA in situ) PMID:14681479
- Ptchd1: (TS28, RT-PCR) PMID:28416808; (TS26, RT-PCR) PMID:28416808
- Slc6a3: (TS28, RT-PCR) PMID:17408864; (TS24, immunohistochemistry) PMID:19576892
- Sstr2: (TS28, RNA in situ) PMID:16602821
- Dusp3: (TS28, RNA in situ) PMID:16602821
- Btg2: (TS28, knock-in reporter) PMID:24194600
- Tagln3 (transgelin 3): (TS28, RNA in situ) PMID:16602821
- Nt5c2: (TS22, RNA in situ) PMID:14681479
- Slc25a3 (solute carrier family 25 (mitochondrial carrier, phosphate carrier), member 3): (TS22, RNA in situ) PMID:14681479
- Dennd2d: (TS28, knock-in reporter) PMID:24194600
- Med26: (TS28, RNA in situ) PMID:16602821
- Pabpc6: (TS27, RNA in situ) PMID:16033648
- Tctn2: (TS28, RNA in situ) PMID:16602821
- Sncb: (TS28, RNA in situ) PMID:16602821
- Wt1: (TS22, RNA in situ) PMID:14681479
- Gdi2: (TS22, RNA in situ) PMID:14681479
- Abcg4: (TS22, RNA in situ) PMID:14681479
- Jag1: (TS28, RNA in situ) PMID:16602821
- Tbx3: (TS28, RNA in situ) PMID:16602821
- Bach1: (TS28, knock-in reporter) PMID:24194600; (TS22, RNA in situ) PMID:14681479; 1 more
- Lhx3: (TS28, RNA in situ) PMID:16602821; (TS22, RNA in situ) PMID:14681479
- Ankrd54: (TS28, RNA in situ) PMID:16602821
- Ntaq1: (TS28, knock-in reporter) PMID:24194600
- Mgat5: (TS22, RNA in situ) PMID:14681479
- Kdm5c: (TS27, RT-PCR) PMID:31691806
- Ccdc163 (coiled-coil domain containing 163): (TS28, RNA in situ) PMID:16602821
- Srgap1: (TS21, RNA in situ) PMID:19137586; (TS27, RNA in situ) PMID:19137586
- Clca3a1: (TS28, RT-PCR) PMID:19210762
- Npc1: (TS28, RNA in situ) PMID:10936208; (TS23, RNA in situ) PMID:10936208
- Dnttip1: (TS28, knock-in reporter) PMID:24194600
- Sim2: (TS22, RNA in situ) PMID:14681479
- Gfod1: (TS28, knock-in reporter) PMID:24194600
- Fkbp2 (FK506 binding protein 2): (TS28, RNA in situ) PMID:16602821
- Cdr2: (TS28, RNA in situ) PMID:16602821
- Srsf4: (TS27, RNA in situ) PMID:16033648
- Abat (4-aminobutyrate aminotransferase): (TS22, RNA in situ) PMID:14681479
- Ube3b: (TS22, RNA in situ) PMID:14681479
- Ftsj3: (TS28, RNA in situ) PMID:16602821
- Oat: (TS22, RNA in situ) PMID:14681479
- Pigq: (TS22, RNA in situ) PMID:14681479
- Camk2a: (TS28, RNA in situ) PMID:16602821
- Gaa: (TS28, RNA in situ) PMID:16602821
- Grm8: (TS28, RNA in situ) PMID:16602821; (TS24, RNA in situ) PMID:7722646
- Gria1: (TS22, RNA in situ) PMID:17953485; (TS22, RNA in situ) PMID:14681479
- Olig2: (TS27, RNA in situ) PMID:15618518; (TS21, RNA in situ) PMID:15618518; 4 more
- Ywhaz: (TS28, RNA in situ) PMID:16602821
- Igf2bp1: (TS20, RNA in situ) PMID:20436479
- Chrna4: (TS22, RNA in situ) PMID:14681479; (TS22, RNA in situ) PMID:17953485
- Slc6a7: (TS23, RNA in situ) PMID:21267068
- Ngfr: (TS22, RNA in situ) PMID:14681479; (TS28, RNA in situ) PMID:16602821
- Strbp (spermatid perinuclear RNA binding protein): (TS27, RNA in situ) PMID:16033648
- Dgkg: (TS28, RNA in situ) PMID:16602821; (TS22, RNA in situ) PMID:14681479
- Asah1: (TS22, RNA in situ) PMID:14681479; (TS28, RNA in situ) PMID:16602821
- Bcl9: (TS23, RNA in situ) PMID:21267068
- Nkx2-1: (TS21, RNA in situ) PMID:15618518; (TS27, RNA in situ) PMID:15618518; 2 more
- Cdk14: (TS22, RNA in situ) PMID:14681479
- Ptprz1: (TS21, immunohistochemistry) PMID:9753681; (TS28, RNA in situ) PMID:16602821; 1 more
- Hnrnpa3: (TS27, RNA in situ) PMID:16033648
- Abhd5: (TS28, RNA in situ) PMID:16602821
- Vdac2: (TS22, RNA in situ) PMID:14681479
- Gabbr1: (TS28, RNA in situ) PMID:16602821; (TS28, knock-in reporter)
- Rin3 (Ras and Rab interactor 3): (TS28, knock-in reporter) PMID:24194600
- Ly6k: (TS28, RNA in situ) PMID:16602821
- Rab3ip: (TS28, knock-in reporter) PMID:24194600
- BC005537: (TS28, RNA in situ) PMID:16602821

Structure: thalamus
Identifier: EMAPA:17540
Parent terms: part of diencephalon
Child terms with annotated genes: thalamus mantle layer (298); thalamus marginal layer (3); thalamus ventricular layer (229); interthalamic adhesion (1); dorsal thalamus (273); thalamic nucleus (237); thalamus vascular element (1); thalamus subventricular zone (2)
